microRNA set: (S)-2-(5-amino-1-(5-phospho-D-ribosyl)imidazole-4-carboxamido) succinate lyase (fumarate-forming) activity (GO:0070626)
Species: Homo sapiens
Database: miEAA, GO Annotations indirect mature

microRNAs (12):
hsa-let-7a-5p, hsa-miR-93-3p, hsa-miR-6086, hsa-miR-4324, hsa-miR-6499-3p, hsa-miR-455-3p, hsa-miR-25-5p, hsa-miR-6807-5p, hsa-miR-377-5p, hsa-miR-658, hsa-miR-6761-5p, hsa-miR-6516-5p
